phosphatidylcholine-sterol O-acyltransferase activity
Gallus gallus, Gene Ontology annotations

Catalysis of the reaction: phosphatidylcholine + a sterol = a sterol ester + 1-acylglycerophosphocholine.

Identifier: GO:0004607
Parent terms: is a acyltransferase activity, transferring groups other than amino-acyl groups
Aspect: molecular function
Evidence codes: EXP inferred from experiment; IBA biological aspect of ancestor; IEA electronic annotation; ISS sequence or structural similarity

Genes annotated directly (1):
- LCAT (lecithin-cholesterol acyltransferase): enables, EXP PMID:7592817; EXP PMID:8820107; IEA; IBA; 1 more
